# 3-oxoacyl-[acyl-carrier-protein] synthase activity

Organism: Canis lupus familiaris
Source: Gene Ontology annotations
Aspect: molecular function
Evidence codes: IBA biological aspect of ancestor; IEA electronic annotation

Catalysis of the reaction: acyl-[acyl-carrier protein] + malonyl-[acyl-carrier protein] = 3-oxoacyl-[acyl-carrier protein] + CO2 + [acyl-carrier protein].

Genes annotated directly (2):
- FASN (fatty acid synthase): enables, IEA
- OXSM (3-oxoacyl-ACP synthase, mitochondrial): enables, IEA; IBA

Identifier: GO:0004315
Synonyms: 3-oxoacyl-[acyl-carrier protein] synthase activity; 3-oxoacyl-ACP synthase activity; ketoacyl-ACP synthase activity
Parent terms: is a acyltransferase activity, transferring groups other than amino-acyl groups
